# Charcot-Marie-Tooth disease type 4B1 ORPHA:99955

Organism: Homo sapiens
Source: Enrichr library Orphanet Augmented 2021
Set type: genes associated with a disease
Resource: http://www.orphadata.org/

Genes (101):
NAE1, MAPK6, CALU, DPY19L1, SMAD5, MSANTD3, RPGRIP1L, CSNK2A1, TNPO1, DDX1, HDAC2, PTPN11, ANLN, ABCE1, CCT2, MSH2, CDC27, WASF1, TARS1, STRAP, SEPTIN11, PSMD1, CIP2A, DNM1L, TCP1,
C18orf54, TCEAL9, DEPDC1, XPOT, PSMD14, ACACA, PPAT, TWSG1, MNAT1, NUDT21, CLIC4, TMEM237, TTK, RAB40A, NPM1, DLGAP5, SPDL1, EXTL2, EXOC5, ZMYM4, E2F7, SLC16A1, DSCC1, MTMR2, POGLUT2,
FRMD5, NUDCD1, CENPE, ZWILCH, CCT6A, IPO5, DCLRE1A, SYNCRIP, CAPRIN1, CSE1L, YWHAQ, SEMA3A, SMC2, RAB23, ECT2, DIAPH3, HSPA4, CKAP5, RAI14, WDHD1, CKAP2, LARP4, LRP12, RDX, CCNB1,
EPRS1, ARMC1, QSER1, RASSF8, IPO7, YWHAE, SPIN1, GMPS, RAD54B, MTHFD1L, MID1, ARL6, SMS, RRM1, DLAT, PAICS, SMARCAD1, IPO11, CTNNAL1, KIF5B, PHF6, IARS1, POLR3G, TMTC3, BBS7,
LCA5
